Organism: Mus musculus
Source: miEAA, miRWalk GO mature

microRNAs (4):
- mmu-let-7b-5p
- mmu-miR-17-5p
- mmu-miR-223-3p
- mmu-miR-362-5p

microRNA set: GO0030194 positive regulation of blood coagulation
